Set: GOBP_POSITIVE_REGULATION_OF_PEPTIDYL_SERINE_PHOSPHORYLATION
Species: Mus musculus
Database: MSigDB 2026.2.Mm, GO biological process
Description: positive regulation of peptidyl-serine phosphorylation
Exact source: GO:0033138

Members (43):
- Gsk3a (glycogen synthase kinase 3 alpha)
- Osm (oncostatin M)
- Isl1 (ISL1 transcription factor, LIM/homeodomain)
- Irgm2 (immunity-related GTPase family M member 2)
- Cnot9 (CCR4-NOT transcription complex, subunit 9)
- Stk4 (serine/threonine kinase 4)
- Arrb2 (arrestin, beta 2)
- Bag4 (BCL2-associated athanogene 4)
- Il6 (interleukin 6)
- Bcar3 (breast cancer anti-estrogen resistance 3)
- Phip (pleckstrin homology domain interacting protein)
- Wnt5a (WNT family member 5A)
- Spry2 (sprouty RTK signaling antagonist 2)
- Bcl2 (B cell leukemia/lymphoma 2)
- Egfr (epidermal growth factor receptor)
- Mapkap1 (mitogen-activated protein kinase associated protein 1)
- Trim6 (tripartite motif-containing 6)
- Met (met proto-oncogene, receptor tyrosine kinase)
- Prkd1 (protein kinase D1)
- Akt1 (Akt serine/threonine kinase 1)
- Braf (B-Raf proto-oncogene, serine/threonine kinase)
- Ntrk2 (neurotrophic tyrosine kinase, receptor, type 2)
- Lif (leukemia inhibitory factor)
- Pak1 (p21 (RAC1) activated kinase 1)
- Crebl2 (cAMP responsive element binding protein-like 2)
- Stox1 (storkhead box 1)
- Mad2l2 (MAD2 mitotic arrest deficient-like 2)
- Agt (angiotensinogen)
- Igtp (interferon gamma induced GTPase)
- Irgm1 (immunity-related GTPase family M member 1)
- Tek (TEK receptor tyrosine kinase)
- Ifng (interferon gamma)
- Angpt1 (angiopoietin 1)
- Smyd3 (SET and MYND domain containing 3)
- Raf1 (Raf1 proto-oncogene, serine/threonine kinase)
- Il11 (interleukin 11)
- Ret (ret proto-oncogene)
- Bdnf (brain derived neurotrophic factor)
- Ucn (urocortin)
- Ercc6 (excision repair cross-complementing rodent repair deficiency, complementation group 6)
- Pdcd10 (programmed cell death 10)
- Ip6k2 (inositol hexaphosphate kinase 2)
- Araf (Araf proto-oncogene, serine/threonine kinase)
